Organism: Homo sapiens
Source: Harmonizome dataset TISSUES Text-mining Tissue Protein Expression Evidence Scores
Set type: tissue
Association: protein-tissue associations from automated text-mining of biomedical literature
Measurement: association by text-mining

Genes (56):
TDO2 H3C15 H3C13 H3C14 RPS3 HBB LDHAL6B CFI LIF CHKA LDHAL6A H2AC8 H2AC4 TYMS H2BC18 H2BC26 H2BC9 H2BC5 H2BC1 H2BC7 H2BC4 TKT LDHB ALPI LDHC
EEF2 H4C1 H4C15 H4C5 H4C6 H4C3 H4C12 H4C11 H4C14 H4C2 H4C9 H4C8 H4C4 H4C13 H4C16 SCGB1A1 ANXA2 PLA2G1B RPS6 LDHA H2AC20 H2AC18 H2AC19 IFNA2 LGALS1
PCLAF RNASEH2A HK1 INS NT5E ODC1

Set: krebs ascites cell
